Organism: Homo sapiens
Source: miEAA, isomiRdb isomiRs mature

microRNAs (147):
hsa-let-7a-3p, hsa-let-7e-5p, hsa-let-7i-5p, hsa-miR-101-3p, hsa-miR-103a-3p, hsa-miR-106b-3p, hsa-miR-106b-5p, hsa-miR-107, hsa-miR-1180-3p, hsa-miR-1247-5p, hsa-miR-126-3p, hsa-miR-126-5p, hsa-miR-1301-3p, hsa-miR-1303, hsa-miR-1306-3p, hsa-miR-1306-5p, hsa-miR-1307-3p, hsa-miR-1307-5p, hsa-miR-130b-3p, hsa-miR-132-3p, hsa-miR-1343-5p, hsa-miR-140-3p, hsa-miR-140-5p, hsa-miR-148a-3p, hsa-miR-148b-3p,
hsa-miR-149-5p, hsa-miR-151a-3p, hsa-miR-152-3p, hsa-miR-15a-5p, hsa-miR-15b-3p, hsa-miR-16-2-3p, hsa-miR-17-3p, hsa-miR-17-5p, hsa-miR-181b-3p, hsa-miR-181b-5p, hsa-miR-181d-5p, hsa-miR-185-3p, hsa-miR-185-5p, hsa-miR-186-3p, hsa-miR-186-5p, hsa-miR-187-3p, hsa-miR-188-5p, hsa-miR-18a-3p, hsa-miR-1908-3p, hsa-miR-1914-3p, hsa-miR-1915-3p, hsa-miR-194-5p, hsa-miR-196a-5p, hsa-miR-196b-5p, hsa-miR-197-3p,
hsa-miR-19a-3p, hsa-miR-19b-3p, hsa-miR-200c-3p, hsa-miR-20a-5p, hsa-miR-210-3p, hsa-miR-218-5p, hsa-miR-221-3p, hsa-miR-222-3p, hsa-miR-2277-3p, hsa-miR-23a-3p, hsa-miR-23b-3p, hsa-miR-24-3p, hsa-miR-25-3p, hsa-miR-26a-5p, hsa-miR-26b-5p, hsa-miR-27a-3p, hsa-miR-27b-3p, hsa-miR-28-3p, hsa-miR-296-3p, hsa-miR-301a-3p, hsa-miR-3074-3p, hsa-miR-30a-3p, hsa-miR-30a-5p, hsa-miR-30c-5p, hsa-miR-30d-5p,
hsa-miR-30e-3p, hsa-miR-30e-5p, hsa-miR-3144-3p, hsa-miR-3176, hsa-miR-3187-3p, hsa-miR-3200-3p, hsa-miR-320a-3p, hsa-miR-320b, hsa-miR-324-3p, hsa-miR-324-5p, hsa-miR-328-3p, hsa-miR-330-3p, hsa-miR-330-5p, hsa-miR-331-3p, hsa-miR-339-3p, hsa-miR-339-5p, hsa-miR-342-3p, hsa-miR-345-3p, hsa-miR-345-5p, hsa-miR-361-5p, hsa-miR-3615, hsa-miR-362-3p, hsa-miR-365b-3p, hsa-miR-378a-3p, hsa-miR-421,
hsa-miR-423-3p, hsa-miR-424-3p, hsa-miR-425-3p, hsa-miR-4326, hsa-miR-4454, hsa-miR-4466, hsa-miR-4523, hsa-miR-4713-5p, hsa-miR-484, hsa-miR-486-5p, hsa-miR-5001-3p, hsa-miR-500a-3p, hsa-miR-500a-5p, hsa-miR-501-3p, hsa-miR-502-3p, hsa-miR-505-3p, hsa-miR-545-3p, hsa-miR-551a, hsa-miR-551b-3p, hsa-miR-589-3p, hsa-miR-615-3p, hsa-miR-625-3p, hsa-miR-628-3p, hsa-miR-652-3p, hsa-miR-652-5p,
hsa-miR-671-5p, hsa-miR-6720-5p, hsa-miR-676-3p, hsa-miR-708-5p, hsa-miR-744-5p, hsa-miR-760, hsa-miR-769-3p, hsa-miR-769-5p, hsa-miR-7706, hsa-miR-874-3p, hsa-miR-877-3p, hsa-miR-877-5p, hsa-miR-9-3p, hsa-miR-9-5p, hsa-miR-92a-3p, hsa-miR-92b-3p, hsa-miR-93-3p, hsa-miR-940, hsa-miR-941, hsa-miR-99a-5p, hsa-miR-99b-3p, hsa-miR-99b-5p

microRNA set: TUT4/7 monouridylated miRNA
